# ZNF486

Organism: Homo sapiens
Source: miEAA, miRTarBase mature

microRNAs (39):
- hsa-miR-6849-3p
- hsa-miR-6840-3p
- hsa-let-7c-3p
- hsa-miR-342-3p
- hsa-miR-498-5p
- hsa-miR-6764-5p
- hsa-miR-513c-3p
- hsa-miR-377-3p
- hsa-miR-7152-5p
- hsa-miR-4524a-3p
- hsa-miR-1343-3p
- hsa-miR-8073
- hsa-miR-3074-5p
- hsa-miR-769-5p
- hsa-miR-4470
- hsa-miR-4254
- hsa-miR-1915-3p
- hsa-miR-221-5p
- hsa-miR-513a-3p
- hsa-miR-5583-3p
- hsa-miR-6864-3p
- hsa-miR-1178-3p
- hsa-miR-4768-3p
- hsa-miR-544b
- hsa-miR-6783-3p
- hsa-miR-5571-5p
- hsa-miR-1306-5p
- hsa-miR-139-3p
- hsa-miR-183-5p
- hsa-miR-4726-3p
- hsa-miR-4786-5p
- hsa-miR-3690
- hsa-miR-7162-3p
- hsa-miR-3672
- hsa-miR-3191-5p
- hsa-miR-3128
- hsa-miR-4433a-3p
- hsa-miR-3606-3p
- hsa-miR-216a-5p
